Gene set: EGFR -> CTNND Signaling
Species: Homo sapiens
Database: Enrichr library Elsevier Pathway Collection
Set type: genes taking part in a curated pathway
Resource: http://www.transgene.ru/disease-pathways/

Genes (12):
AREG, CTNND1, EGFR, BTC, SHC1, NRG1, EGF, SRC, HBEGF, NRG3, TGFA, EREG
